# Hereditary neutrophilia

Organism: Homo sapiens
Source: Orphanet rare diseases and associated genes

A rare, genetic, immune disease characterized by chronic neutrophilia, increase in the percentage of circulating CD34+ cells in peripheral blood, increase in granulocyte precursors in bone marrow and splenomegaly. Patients are predominantly asymptomatic, but may present with systemic inflammatory response syndrome with fever, dyspnea, tachycardia, pleural and pericardial effusion, or myelodysplastic syndrome.

Associated genes (1):
- CSF3R (colony stimulating factor 3 receptor): disease-causing germline mutation(s), PMID:19620628

Identifier: ORPHA:279943
Parent terms: is a Rare genetic immune disease; is a Rare immune disease
